GO term: epithelial structure maintenance
Species: Xenopus tropicalis
Database: Gene Ontology annotations
Description: A tissue homeostatic process required for the maintenance of epithelial structure.
Identifier: GO:0010669
Parent terms: is a tissue homeostasis
Child terms with annotated genes: maintenance of gastrointestinal epithelium (8)
Aspect: biological process
Evidence codes: IBA biological aspect of ancestor; ISS sequence or structural similarity; TAS traceable author statement

Genes annotated directly (3):
- dlg1 (discs, large homolog 1): acts upstream of or within, ISS
- cdh1 (cadherin 1, type 1): acts upstream of or within, TAS PMID:32196547
- ctnnd1 (catenin delta 1): acts upstream of or within, TAS PMID:32196547

Genes annotated directly: involved in, IBA (8):
cspg4, prrc1, frem3, frem1, cspg4b, frem1l, frem2, fras1

Further genes annotated to more specific terms (8):
tff3.5 tff3.3 vsig1 tff3.8 muc4.2 cracd tff3.7 tff3.6
